Set: Radioulnar Synostosis
Species: Homo sapiens
Database: Enrichr library DisGeNET
Set type: genes associated with a disease
Resource: https://www.disgenet.org

Genes (37):
HDAC8 FGFR2 TWIST1 NIPBL MASP1 COLEC11 CPLX1 CHST3 SALL4 MECOM SMC1A HOXD13 CTBP1 KMT2A DHODH BCOR MAF SMC3 ESCO2 XYLT1 APC PIEZO2 NSD2 LETM1 B4GALT7
RAD21 FMN1 LRP4 SETD5 FGFRL1 HOXA11 CANT1 COLEC10 B3GAT3 POR SF3B4 TBX22
